# NELFE (part 2 of 4)

Organism: Homo sapiens
Source: Harmonizome dataset ENCODE Transcription Factor Targets
Set type: transcription factor
Association: target gene-transcription factor associations by binding of transcription factor near transcription start site of gene
Measurement: transcription factor DNA-binding by ChIP-seq

negative elongation factor complex member E. The protein encoded by this gene is part of a complex termed negative elongation factor (NELF) which represses RNA polymerase II transcript elongation. This protein bears similarity to nuclear RNA-binding proteins; however, it has not been demonstrated that this protein binds RNA. The protein contains a tract of alternating basic and acidic residues, largely arginine (R) and aspartic acid (D). The gene localizes to the major histocompatibility complex (MHC) class III region on chromosome 6. [provided by RefSeq, Jul 2008] (NCBI Entrez Gene Database, 7936)

Genes, continued:
RPP21, ZNF786, SLC39A9, XRRA1, MIR191, LXN, PBRM1, SNX17, ACTR2, TRAPPC1, PRELID3B, HLA-A, TGOLN2, SCAMP4, NOP16, FANCM, MIR320A, HNRNPK, SETD4, RSAD1, CDC45, PIP5K1B, EFCAB7, RPS27L, CDC6,
MXRA7, BOLA3, SAYSD1, IFI16, APIP, RAD51B, FKBP8, YBX3, AURKA, PEX16, FOXK2, CAMTA2, PCMT1, KCTD6, GINS4, CYP46A1, GARIN5A, CELA1, PSKH1, GCLM, SART1, YJU2B, NUDT16, KDM3A, HAAO,
NRAS, PROSER2, NSMCE4A, CTU2, JPT2, ERI2, SLC71A2, TMEM129, KPNA6, P4HA2, RFC5, CCDC9, MEAK7, NUFIP1, STK26, KLK8, STN1, C16orf90, ZMAT1, RNF130, MTBP, MYO1E, SLC38A5, ANAPC2, EIF2S2,
CHST14, ARCN1, DOCK2, GCHFR, MED28, FAM216A, KLF10, MRPS15, MPHOSPH9, ARHGEF6, RHBDD3, DUOXA1, DDR1, CSTF1, SLC40A1, SAE1, SLC39A8, ZNF560, CETN2, CEP19, TOP2B, NTN3, USP10, ECI2, PRPF38A,
NOG, MAB21L3, JAK2, DSTN, ABT1, STK32C, NCBP3, EHMT2, HPS3, FUNDC1, LAG3, ST6GAL1, SHKBP1, CCDC57, NSUN6, DENR, NUP43, CYBB, ACAD10, VRK2, CHD7, SLC35A2, ATRIP, FBXO5, ATG2A,
PSMD12, C1orf216, GMCL1, ACSL4, CREBRF, SNAP47, ALG8, SNX29, SNORD35B, EIF4A1, SIRT3, LRRC8B, RAB23, TLE6, CDC26, DUSP6, AMPD2, TBCD, WIPI1, TTF1, NMRK1, NDUFAF2, PEA15, SYMPK, TMEM97,
LPAR2, IFFO1, FAAH, NARF, ZMAT5, MUC1, TMEM160, CCDC138, TYW2, UBR1, COX7A2L, HACL1, ELP3, ZNF639, LRRC57, SPMIP4, COX7A2, CTDNEP1, GNG12, SCRIB, PRRC1, LTA4H, STARD4, TNFAIP3, TTC39B,
CHEK1, SMPD2, LONRF1, SERPINI1, SIRT1, PSME4, CDH24, ADSS2, ATM, CENPA, SF3A3, WNT10B, AARSD1, SLC25A20, EEF2, TMEM80, GNS, ORC4, TCP11L1, PTGES3, GAB2, R3HDM4, SLC25A40, HSD17B7, MIR132,
RNF41, USP25, ZKSCAN8, ATAD2B, TGFB1I1, CRTAP, MAP4K5, PREB, ZBTB9, MAPK9, FAH, RCOR2, ECHDC1, TRIM56, TMED8, GHDC, DDX43, RUMY1, MRPS5, ATP2B4, PAK1IP1, KARS1, SPART, IL13, BBX,
ZNF382, IPMK, AKT1S1, ZNF585A, TMCO6, DPH6, AGPAT5, STX1A, SUMO2, HINT3, PRKACB, RBKS, RALGDS, PI4K2B, MPP7, RASSF2, PPP1R16B, BRWD1, ARPC1B, SNORD49A, FRAT1, NIBAN3, TNRC18, GRIPAP1, TMEM203,
SART3, ADCK1, DNAJC11, LENG1, MRPS18A, PARVG, NUP85, TBX15, PDCD2L, TXNDC15, ACTR3B, ZNF367, SLPI, PHLDA1, CCNH, FBXL15, ROMO1, GCN1, CBFB, CYP51A1, CHM, CCT7, INO80B, ULK3, CHRAC1,
PMS1, PPM1F, ZC3H12C, CALM1, TMEM11, WNT1, MAN2C1, SPCS3, DICER1, RCAN3, SLC35D2, GALNT2, VPS8, KLC2, SATB2, ZBTB4, MIR145, MAP4K4, C11orf65, TAFAZZIN, CLU, PISD, HOMER2, MEA1, WDR33,
TPCN2, CDKL2, EEA1, RIC8B, UBE3B, FUZ, PPARD, NOS2, LCA5L, RBM7, SMURF2, SPA17, GARS1, SORCS2, PTPN9, MBIP, ADAT3, BAZ2B, FICD, ARPC3, DCXR, NOL6, PPP2R2D, KIF3B, ZNF236,
NELFA, BLTP3B, FAM174A, BCKDHA, GFPT2, CNPPD1, FAM120A, FEM1A, LGR6, SIRT6, PHB1, PRKCA, SMAP2, U2SURP, AP1S2, IGF2R, DARS1, FUNDC2, SNORD4A, PRPF19, RNASEH2B, ATG7, HYKK, ST3GAL5, TCF19,
LIN7C, SLC9A5, PLSCR1, PPIL6, ARMC5, GRPEL1, CSRP1, FANCL, ILK, PPM1D, JADE1, SHLD2, DST, CTSL, TMX3, HUWE1, UBE2J2, VPS72, ZMYM4, PCDHB16, ZCCHC24, IL4, GIT1, TAS1R1, QTGAL,
STK16, MFF, FNBP4, CASP3, BNIP1, G2E3, DR1, SLC37A4, SCYL2, LTBP1, TRIM39, SRSF5, TRIM67, WASHC1, TPMT, EEF1B2, RC3H2, PLGRKT, C15orf61, SNORD74, INTS5, BAHD1, ACTB, CYLD, CCDC159,
XPOT, NSUN5, RPRD1A, RLIM, AATF, ESPL1, SMIM15, ERGIC1, WDR20, CIB2, SRXN1, FDPS, LYPLA1, MIA2, ZC3H8, PPHLN1, ST3GAL3, EIF4ENIF1, NBEAL2, CARHSP1, GPANK1, OSBPL1A, TMEM50A, PARP3, GIMAP1,
BHLHE40, CENPN, ZNF669, MOB4, DUSP22, ACTN3, ZBTB7B, FBXO48, FAM167A, HIGD1A, ACIN1, DBP, SUFU, SNORD104, ACAT2, DCTN6, GTF2IRD1, RCOR1, MTG1, PABPN1, PAQR4, SMAD4, CCDC6, KCNA3, TMEM185A,
SNORD110, TMEM184C, PARP2, SERPINB6, NFIX, STK38, HADHB, HIF1A, SLC7A7, ALYREF, PLD3, VGLL4, AP4E1, GPATCH2L, BIRC3, TMEM185B, ZKSCAN5, FAM156A, PARP14, SLMAP, SRSF9, BDP1, ARIH1, GPS1, VPS45,
KHDC4, NOP14, ZNF707, METRNL, AMN, SENP3, PPIL1, MNT, NFX1, C21orf91, AIMP1, SRP68, GRIN2D, MCRS1, KIAA0513, FAM32A, HYI, NEAT1, HMGB1, ATP13A3, EMSY, TRAFD1, PSMG3, MARS2, MED12,
TRAPPC4, TIGD5, DHX37, CA13, RBM4B, TIMM17B, RRP9, ARSK, EXOG, MEF2B, MTMR9, HOXB4, FNDC10, PTPRU, TMEM131L, UBXN1, GDF15, NUP210, RUNX3, BPTF, PPFIBP1, ERCC5, AP5M1, FAM124B, ERC1,
PTBP2, ZMYND8, GDPD1, ELOA, DOHH, ERFE, FASTKD4, CTBP2, MC3R, C1orf35, ZNF175, VPS13C, GRK2, MAN2B1, XPO6, LMLN, TMPPE, STK4, ARL8B, EXOC3L1, CSGALNACT2, ZNF14, THOP1, AZI2, NT5C,
MEGF9, ZNF717, SWAP70, GALNT1, ZPBP, H3C10, MDH2, UHMK1, HS6ST1, ERP44, IMPACT, DCUN1D1, CALR3, ATP6V0C, GOLIM4, ELOVL1, PDIA4, HELB, LGALS3BP, GPATCH3, POLH, SLC39A7, PGAM5, LRRC24, C9orf43,
SNORD32A, HDAC6, GFOD2, CLK2, PIK3IP1, LRRK1, CCT6A, ZBED3, SRSF1, GTF3C6, SMYD4, U2AF1L4, AK8, NUDT19, CATSPER2, WAS, MYO9A, TTLL4, NENF, WDR53, FPGS, SNRNP70, ZNHIT1, GNL3, ZNF777,
PSMB9, FANK1, CANX, JPT1, NCEH1, FRAS1, REPIN1, ST13, SIAH1, CIZ1, C5orf63, ARMC10, TSEN34, BCL2L11, ZNF513, ARMC7, CSPP1, NKAPL, ARHGAP10, PPP1R21, PHF13, TANGO2, PARS2, FNDC3A, EME2,
GPATCH2, NDUFB11, VPS13B, GCFC2, CCNG2, MCCC1, CFAP298, BABAM1, KATNBL1, HSPA13, RPP40, UBE2E3, OTUD6B, TYMS, RASGEF1C, TATDN1, BCOR, C14orf93, ATP5PB, ANKRD6, MIMS2, TRIM5, FZR1, MOSPD2, RIGI,
NACC1, ARHGAP1, EBI3, CRIPT, NQO1, STC2, MFAP1, NAAA, MZB1, HIVEP3, RSBN1L, RIPK2, ACOT6, SDAD1, DLX1, CCDC18, SFT2D2, MEX3A, RHBDD2, DCUN1D2, MED11, UXT, CORO7, ESYT2, CARMIL1,
DDX51, STUB1, GOLGA4, SDC4, UBIAD1, TNNC1, DUS1L, MRPL4, NDUFS7, NPRL3, OBI1, TRIB3, LRMDA, FCHSD1, MMP11, SNRPG, BMP2K, EFHD2, ARHGEF9, TMEM116, KPTN, PPIF, QPCTL, DEPDC7, NRDE2,
CHURC1, LARP1, ATP13A2, WDR19, PAGR1, CXCR4, TRIM28, DNAJC1, B4GALT6, PRPSAP1, MIR338, SHCBP1L, SLC75A1, FIRRM, CNBP, TMEM43, NGRN, BID, CBX1, ARHGAP12, MTMR14, PPIA, USF1, ZNF878, TWF1,
KIF20B, R3HCC1L, CARS1, DTNBP1, PPFIA3, AFG1L, MAP2K3, NQO2, CAMSAP2, KCNN4, FES, RFK, KIF22, TREX1, EIF2B5, TP53RK, HLTF, POLR2I, PSMD14, UBE2N, NAA80, PPP1R11, SEC61B, CCNYL1, UQCR11,
MYBBP1A, ANKRD37, SYNGR1, MFSD12, INKA1, KDELR2, C19orf12, ALDH6A1, FZD9, PSMC2, UQCRB, ARL3, AIRIM, SUGCT, CUL4B, SCNM1, AKR1B1, COA4, STAM, GDE1, UBA3, CENPW, FAM167B, ZNF397, NRF1,
ZNF665, UTP11, UBXN7, PHF2, PPM1M, GTF2F1, GSTT1, DECR2, C5orf22, POLR1A, WWC2, TSGA10, ZNF148, RPRD2, BBS2, HYAL2, TMEM183A, NUDT14, ZFTA, MTFR1, HMGB2, NEDD1, VDR, CENPI, GNL1,
DNAAF5, MRPS18B, RAD51, TM9SF1, ITFG2, FAM168B, FAM78A, MLST8, RAB3GAP2, PIERCE1, TRMO, NUCLEOLIN, CAST, VAMP3, OGG1, SMU1, RECK, MUS81, SKIC8, PITRM1, DLAT, SNHG9, ADAMTS10, PEAK1, CDCA2,
TACC3, CDK16, MRPL53, CNOT6, GTF3C5, SFT2D1, MIR3191, ALDOC, YLPM1, ARL1, LCORL, RNF7, DDX39B, CTBS, TRIM25, RTF2, STX12, FGFRL1, ORAI1, POLR2D, HMG20A, HIRIP3, NOMO1, SANBR, SERPINB9,
STAM2, SLC38A6, MYO1D, BNIP3L, NCLN, MCM2, TUBGCP6, PQBP1, ROCK2, ZNF623, SHPK, PGD, DDX55, KCNMB3, COX20, CDKL4, PATL1, CCNT1, AHSA1, SPRYD3, COL5A2, PRDM9, PAQR9, SPPL2B, SPRED1,
SGO1, TUSC3, GATD1, LIG4, GTF3C2, TGFBRAP1, MED7, RASGRP1, VEGFB, NKTR, GALE, SMARCE1, CLCN2, TRIM45, TRAF3IP3, EID2B, FOXJ2, EIF2B4, TOX3, HBS1L, GANC, PECR, MTF2, PIAS1, POMT2,
CLN3, ZNF593, TMEM170B, LDLRAP1, ZFYVE19, USF3, SARNP, GABARAPL2, EOGT, NDST2, ASCL3, NAF1, TCAIM, YTHDF2, PAQR3, LPAR6, LYRM9, GBP3, PFKFB3, FLNA, CPPED1, CCDC77, ZBTB32, ARL5C, C6orf47,
TAPT1, RPS21, EHHADH, UBASH3B, LYAR, CCND2, NSUN2, DYRK2, SCMH1, HLA-DMA, EI24, FGFR1OP2, XRCC6, MARCHF5, TAF11, TAX1BP1, TUBB3, CD52, NDUFA12, SNUPN, GMEB1, DCP1A, TMEM154, OSBPL11, MRM3,
CPEB4, BICDL1, PPFIBP2, SH3BP5, E2F1, LRP5, ZNF341, CPNE3, SCAF8, TMEM94, MPZL3, SPNS3, FAM171B, RNU4ATAC, LIN28B, MMD, UBB, CCDC59, RAD52, NCSTN, BCLAF1, PPDPF, TMC5, SRP14, RNF19B,
TAP2, SPECC1, NIPA2, ANKRD26, VPS18, AKIP1, RIOK2, MYDGF, SALL3, LARS1, BSDC1, PXYLP1, COA8, MYL6, IFT46, RAB8A, LMF1, BIVM, SH2D2A, IGSF8, NEDD4L, PGS1, PNPLA6, MRPL28, PELP1,
PIM2, SDR39U1, SPATA32, NASP, PSD4, MED13, TRIM14, SNORD100, IFT43, STX8, SP100, RNF146, ALAD, TICAM2, ZNF25, NOP58, MYH9, GEMIN5, ARL6IP6, MTO1, SNX3, PDLIM1, RNF126, MSH6, SNORD17,
RPL15, TUBB6, MUL1, GPR55, CCNO, CTNNA1, BCL7B, NTN5, SP140, PDE6D, SUGP2, SHQ1, TRAM2, GON7, IAH1, RAB4B, HCFC1, MIR22HG, JKAMP, PIEZO1, MXRA8, DIAPH3, DOCK6, ATF7, KANK2,
FLCN, PPP4R3A, CD70, SUCLG2, ZC3H4, QRICH1, ASB6, GMFB, MRTFA, PJA2, RRP36, ATP8B2, IL10RB, NUDT5, LDB1, YWHAB, CDV3, MAP3K9, STK35, FAM234A, MIR3189, METTL4, PREPL, PMPCB, SLC30A6,
SCAPER, PARP1, COMMD5, H2BC26, APPBP2, IGFBP4, ERICH1, HPS6, WDR3, SMARCD1, CCDC86, EIF2S3, ZNF8, LOC81691, IRF6, MANBA, COQ5, CEP131, HINT1, ST7, KIAA2013, C18orf54, SMAD5, MSL3, PRKCI,
MROH1, GRINA, DTX4, GLB1, IFITM2, SLC1A4, SKI, SESN2, HDDC2, FRS3, NKIRAS1, PHF20L1, MRPL52, PLOD3, CD55, KBTBD2, DHX16, CYP4V2, STMN1, RMDN2, NLN, SPTBN4, AXIN1, AASDH, SNORA64,
DGKG, RWDD2A, SNORD44, GSTM4, SIK3, UBE2W, ZNF687, C1QBP, GGTA1P, LEPROT, PLAA, FUT7, GGPS1, B3GALNT1, DIO1, STX11, ZNF830, ZSWIM5, BLVRA, C1GALT1C1, PIAS2, MNAT1, TUT7, MICALL1, CEP57,
PLLP, TDP2, NUBPL, B4GALNT2, SMG7, SPINT2, ZNF780B, SNORD83B, CHTOP, FCHSD2, DMXL2, TEPSIN, TMED4, ZNRF2, PPP1R37, PIGM, SAFB, GMPR2, HSPH1, NOCT, PRPF18, RNF121, DNAJC18, ANTKMT, PCDH17,
DENND4C, DUSP10, REXO4, JUN, ARHGAP30, PCYOX1, ROGDI, CCND1, ACTN4, RAB11FIP3, MED9, ACKR3, STRN4, CHCHD2, MICOS10, DNTTIP2, BAP1, FOXO1, FUT8, ECSIT, MEX3B, TMF1, IRF8, TEKT4, MIS18BP1,
TNFRSF1A, MSRB1, AVPI1, CISD3, SMC1A, RNF40, TRIP12, NDUFS4, SNRPA1, SPIN4, TTC7B, POLR2H, OARD1, PRRC2B, TM9SF2, DDX1, EFCAB11, EXT2, THEM4, DESI1, PDCD5, MIR3917, SCN5A, NGLY1, DYNC1H1,
ZFP91, KLF1, GIT2, CIRBP-AS1, PUS7L, COMMD7, GSTCD, PPP6R1, NEK11, GLRX5, UBE2C, ANKRD24, SLC26A1, GRAMD2B, CDC5L, B3GLCT, RAB5B, LY9, RSPH3, ABCB4, FHOD3, TENT4B, MBD6, RPF2, TTC28,
BLOC1S5, NCAPG2, CREBBP, DENND4A, GBF1, ZC3H13, PCDHGC5, IL1RAP, ARF5, STIM2, SNORD47, ANKRD10, ORC5, WFS1, TAF1B, COX7C, SH3YL1, SELENBP1, HYPK, PARD6G, NTHL1, TMEM230, TAOK1, SHARPIN, LANCL1,
PLIN2, SMTNL2, C17orf58, SIKE1, CDCA7L, ABCC5, PBX2, CAPN1, ING5, ANKRD42, KHNYN, MDM4, PARP11, CIAPIN1, PTPN11, HAUS7, RAPH1, MYADM, EIF2B2, PITHD1, ICE2, DOK4, PLD2, SNORA65, WDR73,
DDX3X, ZNF518A, H2BC7, DDX54, RBPJL, SLC38A1, RASA3, SAP130, SAMHD1, LANCL2, ZC3HAV1, ZWINT, E2F6, DNAJC2, FABP1, YAE1, FUS, GPR155, VTN, TICAM1, STK17B, TMEM220, TRIM46, ACTR6, SON,
TRIT1, UBXN8, RFESD, IWS1, APBB1IP, MEF2D, GPATCH4, ALKBH6, GLTP, CENPH, SNORD72, PRKAB1, DTX2, EFEMP2, RAD9A, FKBP5, MORN1, SLC33A2, MRPL44, ZNF507, NXT1, BTBD10, GOLGA7, WDR13, HDGF,
ITGB7, PMVK, PLEKHJ1, NOSIP, ITPA, ADPRH, SEMA4C, EZH1, HYCC1, LETM1, MGRN1, EIF2S1, UBA2, CENPL, OSCP1, CYB561A3, KATNIP, MRPL39, CTSA, DOCK10, MYZAP, RAPGEF6, EDRF1, GTF2I, CFAP300,
LRRC8A, APEX1, ZFAND5, GPR137C, INHBE, ITSN1, PGLS, ALCAM, OGA, SLC9A7, H1-0, NDUFAF1, NIFK, CCDC110, PRMT7, USP45, PSMA3, FOXRED1, FBL, MOK, RASL10A, MAP3K4, VIPAS39, PTS, IFT54,
SAMD8, TRMT6, PPTC7, DYNLRB1, CARS2, FOXC2, PLEKHM3, LAX1, TFCP2, DELE1, LTBR, SPINDOC, SBNO2, MALT1, PLEKHH3, UVSSA, RPS27, TCEAL9, PHF6, PTBP1, USP20, MIR92B, DCPS, EGLN1, TOMM7,
WDR38, BCR, MPHOSPH10, TYW5, TIAL1, ZNF384, IGF1R, POLR2F, PIGA, MRPS25, PIKFYVE, HELQ, SPSB2, SYDE2, POP1, TGFBR1, NCAPH, MTRFR, NFKBIA, STAG1, LRRC47, SPATS1, SEC24B, ADPRS, MIDN,
SPTLC2, MACROD1, ILKAP, PPARGC1B, SELENOW, OIP5, PLXND1, ATP7B, ISY1, GORASP1, CHD4, WDR74, ICAM4, TRIP4, ZNF692, STK11IP, THRA, E2F5, SP3, SCO1, TJP3, PEAR1, WSB2, ABTB3, DIABLO,
SLC51A, FAM120AOS, EPS15L1, CCDC91, RNF8, DNAAF4, MED30, TTC39C, PSMF1, CASD1, VPS26C, TMEM198B, RER1, YJU2, LGALS7, ANXA3, IL15, SQLE, PCYOX1L, DDX49, ZNF653, SNORD34, ACADM, GRK4, ANKLE1,
SRSF3, ATF6, KLHL14, PMM2, MRPS16, IMPA2, SECISBP2L, PCED1B, PCGF2, MBTPS2, RAD51D, CD164, COP1, ERN1, EIF3A, PEX13, TMEM176A, OGFOD3, H4C12, SIRAL1, CRLS1, SLC25A4, MAFB, SMN1, MRPL18,
GPAT4, AP1AR, MLEC, SMC2, ZNF444, NUP37, GSDMD, HES1, GIMAP3P, PDLIM7, PCSK4, PITPNC1, ARID1A, RTF1, LSM14A, ATG16L1, PRRG1, PPP1R10, FUT4, SENP6, ESF1, PCGF6, ZNF442, BST2, FAN1,
TXNDC11, PTPMT1, ANXA6, TRMT61B, DCLRE1B, ZNF205, CEP70, CDK12, VCPKMT, TMEM177, PHF5A, KLHL15, SRP9, FURIN, RAD54L2, LYSMD4, MAPK8IP3, PAQR8, ZFP36L2, ARRB2, CD40, MON1A, AVL9, SLC35B4, ZFPM1,
SNX30, TP53, MAP3K3, VSIR, IQCC, PET117, EIF3K, PPP2R2A, YARS1, MRPS10, LCLAT1, C9orf85, TBCCD1, GBP4, CEP192, BBS7, IBTK, SRRT, RDH10, FYRD1, WASHC3, PITPNA, TXLNA, ECHS1, TNFRSF11A,
AKAP1, GALT, GSAP, RICTOR, SUPT5H, VAMP1, RGP1, COMMD9, SERF2, HK2, AHDC1, UTP23, ZNF169, CALHM2, BRCC3, PIGP, TSSC4, GPRASP3, KANSL3, VAV1, P4HA1, SCRN2, NR1H3, RAB35, SLC16A6,
DES, KLHL2, PRDX5, SNORD50B, SLC2A1, OMA1, VPS9D1, GPC1, ATP5MK, DLD, COX16, CEP76, CDC25B, AFG2B, IFT27, SPEF2, EBNA1BP2, CTSZ, FUCA1, RBM14, AFF3, ACADSB, BRAT1, REEP4, NFE2L1,
PAXBP1, SLC35E1, WDR93, HS2ST1, RSL24D1, RABL3, ZDHHC2, SEPHS2, UBE2K, RBBP6, ARVCF, PIM1, ELMO3, ADAT2, BUB3, ETFB, NDUFA8, USP8, KDM4D, MBNL2, RFX1, TASL, BRF2, ATP6V1H, CAP1,
NARS2, FBXO4, HBEGF, PDP1, PPP1R9B, EBPL, AARS2, WDFY1, PPP1R3F, MTNAP1, KBTBD3, CREG1, SOCS3, AP3B1, ACO2, ZNF410, EXOC2, KIF18A, CHERP, PRPF3, PHF1, TSHZ1, ERRFI1, RBBP7, ABI1,
TESK2, ZDHHC4, TMEM179B, ZNF644, VPS37B, EIF1B, DNAJC24, INPP1, DUSP14, AHCY, BMS1, CYB5R1, FDX2, CDK5RAP3, LETM2, RRAGA, CHMP7, ISLR2, KAT6B, AMDHD1, PRKDC, SHPRH, CCAR2, TRPT1, ATP6V1D,
COPS7B, PASK, EIF2B1, COX5A, C10orf71, DLX4, EIF2AK4, DNAJA2, ARMC9, CCDC74A, FASTKD5, TSPAN17, INTS10, WRAP53, RGS2, ARSA, H1-4, ZNHIT2, HMCES, DHX57, CPEB2, CCDC17, RCCD1, MRPL34, TUBB4B,
PAX5, PPIL4, MRPS17, CEP250, POLDIP3, USP27X, SLC35B3, FBXO25, ENO4, TMEM67, TAF4B, TFAM, KCTD10, RAMP1, UBAC2, SUCLA2, UPF3B, CIB1, SLC12A9, CLSPN, SLC35A3, GPN1, SLC2A8, SCRT1, TANK,
ABCA3, CEP164, TCEAL8, AZIN1, SEMA3F, ZSWIM1, PEBP1, PPP1R14A, RNF167, CPT1A, DMAP1, RBM39, HOXD12, CPQ, IL11RA, RNF26, ZRSR2, MED10, FOXO3, TOP3A, NKAPD1, PIGF, TMEM62, MPI, QTRT1,
TMSB4X, MRPL45, RUNDC1, TADA1, GCLC, SNORA50C, FBXO7, MSMO1, ABRAXAS2, PNN, HPS5, INAFM1, ZBTB17, CHTF8, MTOR, PIK3C2B, SZRD1, PHKG2, CLBA1, CLK1, DERL3, SGPP1, CRY1, VPS35L, NCK2,
ECPAS, KATNA1, ITGA8, PIP5K1A, MYBL2, DPP9, PRMT2, RNF138, ST8SIA4, MAFK, DTYMK, FTH1, SNX4, RIBC1, TAF13, POLI, HSPA1L, CHCHD7, PDSS1, COA3, RAB21, MROH8, PSMA1, ATP11B, UCKL1,
KLHL21, GPX1, RBM41, METTL3, SOS2, HS3ST3B1, CNNM4, ARHGAP31, B9D2, VPS26A, STXBP1, L3MBTL3, SLTM, PSME1, ENO1, LLGL2, SDHAF4, EXOC6B, ZNF655, ZBTB1, DENND4B, ZBTB43, NCOA3, ST3GAL4, COX5B,
RAP1A, NDE1, DNAJC30, ACOX1, VPS52, SCO2, RBM5, FNIP2, TOP1, LRCH4, TARS2, UVRAG, CASP9, GRWD1, CPAP, KIF19, ACHE, WDSUB1, HVCN1, DAPP1, FBXO31, GPX4, KDM7A, DHX36, DNAJC8,
SLF1, GLYR1, TP53INP1, COPB1, MACF1, NNT, ATP2A2, SNORD29, SCNN1G, CCDC97, WASHC5, AP5S1, ATP6V1B2, ARSB, CRPPA, FLT3LG, SNORD12B, SPDYC, NCOA5, DNAJC9, DYNLT2B, MAP3K12, EFR3B, SLC25A39, EIF2AK1,
ATP2B1, CCDC134, HRAS, WDR83, GPKOW, TERF1, TIMM13, RBM25, TMED1, TEC, ZFC3H1, TIPE2, CLSTN1, XRCC2, CERT1, RHOH, FAM13B, AUH, DGCR8, CHMP5, IL4I1, CBLL1, ACAP3, GDAP2, PNPO,
SUDS3, TNPO2, MPRIP, SLC35A4, H2BC9, SSX2IP, RAP1B, SPECC1L, DPP7, CYB5A, KIF24, H2BC5, ATRNL1, RALGAPA2, SAMM50, ATP5F1E, C12orf43, NEK4, SLC25A21, PHRF1, NPM1, PINX1, RPS11, DUSP12, NMD3,
ABCC4, SLC7A3, RIF1, TOR1AIP1, CASP7, EEFSEC, CD2AP, SF3A2, PAPSS1, CERS1, SETD3, TMEM38A, UTP4, RXRB, ELOVL6, DNAJC16, ATXN1, LZTS3, METTL14, HUS1, ATG12, DMXL1, TUSC2, SNORD49B, DPM1,
B3GALT6, NFAM1, ELN, FAM219B, CD82, H1-10-AS1, VAPA, TRPM7, ATF4, CLN5, TPRN, CLCN6, UHRF2, INTS4, NRTN, INO80C, DVL3, SAPCD1, CHORDC1, HNRNPA1P10, DYNC2LI1, FMNL1, PWP1, IER5, TMEM165,
TTF2, DERL2, TREML2, XXYLT1, BCL2L13, ERLIN2, ELOB, DHCR7, SLC50A1, ALG14, ZCCHC9, NUP160, SH2B1, ACOT13, TFEB, MRPL15, ZNF208, PCM1, MAN2A1, PEX11A, CCDC71, ANGPTL4, CHCHD5, DGKI, GLE1,
MED17, TOMM70, SPATA33, CUL2, KLHL24, DIS3, PRELID2, MTMR1, CTNNB1, AP2A1, ELOC, SIAH2, CORO6, PDCL3, KLHL42, TST, FDXACB1, TMEM134, EFNA4, MTREX, NOB1, TSPAN14, SNHG10, COA7, KLF13,
RAD21, BRD9, SRP19, MPV17L2, SNRNP48, C1orf53, CARD19, LIMK2, TTI2, MIR3190, SELENOS, ACADVL, VPS39, RAD54L, ZNF512B, SLC25A36, CDCA5, TMEM128, SAR1B, CCT8, TSLIG3A, AP1M1, ICAM5, NOTCH2, FAM229B,
CD320, PRMT2IP, TTPAL, MRPS26, PDZD8, EFCAB8, GEMIN6, CAPZA1, GPR19, DNAJA1, DHX32, TYK2, CCT6B, MRE11, YY1, MAIP1, HAUS3, RPS29, CASK, LEMD3, PKDREJ, AP1S3, MMP14, SLC67A2, SUCO,
PPP1R12C, RBM42, RHOD, SLC22A4, ACCS, NOC3L, H2AJ, MATCAP1, LUC7L2, RBM48, STAU2, RCC2, HIP1R, ATP5F1B, MPLKIP, TBC1D9B, SNHG32, ZBTB49, SYPL1, TBC1D8, SNORA78, CHMP1B, CEP290, NAA40, MYBL1,
UAP1L1, GALNT12, MCU, HELZ, CEP20, BPNT1, MMAB, HECTD1, NDUFA13, NAA16, MIRLET7D, MGLL, ARHGEF11, MRTFB, APC, TTLL12, GINS1, TRIB2, GNA15, OTOS, RFX3, NOL11, MIR3193, PPM1L, SLC25A30,
H1-3, PHF19, NMT2, CARM1, TAF5, ATIC, GFM1, SEMA6C, PNO1, BBS10, SOCS2, ANAPC7, ZCCHC8, SMIM13, NOP56, FAM76A, MEF2A, KCNQ5, NFKBIE, TRMT2B, GNB2, B4GALT7, MIR219A1, UPF3A, AMMECR1,
DNAJC3, DNASE2, APH1B, ATR, EIF4E3, GLA, PURB, PAFAH1B1, SP2, C6orf136, NHERF2, YIPF2, PRADC1, YTHDC1, MLXIP, PAIP1, N4BP3, FASTKD3, TFPT, SFT2D3, NPAT, KLHDC4, DHCR24, BPGM, TAMM41,
USP4, TMSB15A, PATZ1, MYH11, RAB1A, UBE2G2, STRADB, RPAP2, FASTKD1, MARK2, SNORD77, SNORD38A, KLF7, MAPK11, CABP1, MFSD2B, RPL36A, GNA12, YPEL1, SLC30A1, SYNRG, HABP4, HYAL1, DCBLD2, CERS2,
CELF5, ZNF385A, COPB2, ASXL1, FAM220A, KIZ, ULK1, HNRNPH2, EIF4EBP2, CRLF3, SLC66A2, MRPL48, JMJD8, GRK6, ANKK1, ESPN, ABL1, GANAB, PLPBP, CEP350, H2AC4, HOMEZ, CCDC69, FANCC, ACER2,
IPO13, ZC3H11A, UQCC4, OSBPL9, NME7, FAM107B, MED24, GOLPH3, SFXN2, RAB30, SELENOT, MAP2K4, ACTR5, NAT9, CFAP96, ADCK2, EDC3, TMEM126B, RAD54B, HYLS1, WDR81, YEATS4, RUNX1, NFATC2, SLC22A23,
ZNF7, TRIM23, TRAPPC13, PEX14, B4GALT5, CCDC50, HMGB3, LIMD1, MEGF8, PDCD6IP, N4BP2L2, CNOT11, TRIM33, APOBR, MGME1, FADS1, TMEM143, PDE8A, PTER, SACK1G, SARS2, SPN, DBR1, MIR2861, H2AC25,
TRIM65, IFNGR2, ZNF646, ADCY7, GSTO1, MOB2, ARF1, SEC24D, MLLT6, PDIA6, DHRS4, CA9, YWHAG, SLC22A17, SLC25A28, RPL9, GSKIP, MIEF1, ZBTB38, BACH1, FBXL17, VPS4B, PPP2R5E, NPEPL1, TOP2A,
UBE4A, MRPL9, EPHA4, TTLL5, MIR17HG, AGFG2, DYNC1LI2, SLC1A3, ABHD17B, MRPL37, AP2B1, DEPDC1, SYP, TERC, DALRD3, IDH3G, LYRM4, CCT4, RFXAP, H6PD, TCF12, CDKN1A, GEMIN2, AGO1, CTDSP1,
CABYR, CORO1B, PLK1, PCGF3, CEACAM1, UBALD1, UQCR10, PRR3, FRYL, ANAPC16, BRF1, CIAO2A, CMTM3, KIF3C, PLEKHF2, BLVRB, ADH5, DROSHA, HINT2, SLC46A3, CDKAL1, FLOT2, BZW2, NSL1, HNRNPA2B1,
PELO, CTCF, FXR2, KMT5A, CAMK4, RETREG1, ESCO2, ZNF281, CXXC1, FGF9, PSEN2, CEP97, FYCO1, CNIH1, INCENP, KLHDC1, MTFR1L, DUSP8, CACNB3, WNT11, TPX2, C11orf24, CENPT, HP1BP3, PHKB,
WDR41, IK, GATA3, RPS14, ZNRF1, ADK, FBRSL1, TM9SF4, GNA13, PUS10, USP5, FAIM, NEIL3, CDK2AP1, ALKBH3, CPD, PCBP4, RLIG1, ABHD5, CYB5R3, HOOK3, MCUR1, FMR1, SIN3B, ARHGAP39,
GSR, R3HDM1, FAM193B, THYN1, TRPC4AP, ADO, AKAP10, CRNKL1, SPIN1, PHF21A, GNB1, EYA3, PPFIA1, DDX42, FBXO42, EIF3J, RPL38, MED25, SRSF11, IMPDH2, FRRS1, PUSL1, OTULINL, ENY2, RWDD4,
ODF2, GUK1, BAG3, ACAP2, EML3, GXYLT1, ZNF326, LRCH1, AP3S1, TMEM209, ARHGAP26, TOB2, VPS16, PKP2, COQ8B, GNG10, AMBRA1, NUMBL, NUDT3, POLG2, H2BC8, SCFD1, ZNF277, STK10, HEATR1

Link: http://www.ncbi.nlm.nih.gov/gene/7936
